# GOBP_POSITIVE_REGULATION_OF_VASCULAR_ASSOCIATED_SMOOTH_MUSCLE_CELL_MIGRATION

Organism: Mus musculus
Source: MSigDB 2026.2.Mm, GO biological process

positive regulation of vascular associated smooth muscle cell migration

Members (29):
- Xbp1 (X-box binding protein 1)
- Pcsk5 (proprotein convertase subtilisin/kexin type 5)
- Nr4a3 (nuclear receptor subfamily 4, group A, member 3)
- Ager (advanced glycosylation end product-specific receptor)
- Nrp1 (neuropilin 1)
- Mdm2 (MDM2 proto-oncogene)
- Fgf9 (fibroblast growth factor 9)
- Ddr2 (discoidin domain receptor family, member 2)
- Nox1 (NADPH oxidase 1)
- Kcnn4 (potassium intermediate/small conductance calcium-activated channel, subfamily N, member 4)
- Pdgfb (platelet derived growth factor subunit B)
- Igfbp5 (insulin-like growth factor binding protein 5)
- Tlr2 (toll-like receptor 2)
- Lrp1 (low density lipoprotein receptor-related protein 1)
- Dock7 (dedicator of cytokinesis 7)
- Adamts1 (ADAM metallopeptidase with thrombospondin type 1 motif 1)
- Fat1 (FAT atypical cadherin 1)
- Myocd (myocardin)
- Tert (telomerase reverse transcriptase)
- Myo5a (myosin VA)
- Agt (angiotensinogen)
- Ssh1 (slingshot protein phosphatase 1)
- Map3k7 (mitogen-activated protein kinase kinase kinase 7)
- Iqgap1 (IQ motif containing GTPase activating protein 1)
- Atp7a (ATPase, copper transporting, alpha polypeptide)
- Pak1 (p21 (RAC1) activated kinase 1)
- Dock4 (dedicator of cytokinesis 4)
- Dock5 (dedicator of cytokinesis 5)
- Smo (smoothened, frizzled class receptor)

Exact source: GO:1904754
